# placenta development

Organism: Homo sapiens
Source: miEAA, miRPathDB GO Biological process mature

microRNAs (20):
hsa-miR-125b-5p, hsa-miR-125a-5p, hsa-miR-199a-5p, hsa-miR-9-3p, hsa-miR-429, hsa-miR-451a, hsa-miR-153-3p, hsa-miR-199b-5p, hsa-miR-185-5p, hsa-miR-339-3p, hsa-miR-27a-3p, hsa-miR-22-3p, hsa-miR-133b, hsa-miR-128-3p, hsa-miR-574-3p, hsa-miR-133a-5p, hsa-miR-452-5p, hsa-miR-199a-3p, hsa-miR-138-5p, hsa-miR-34a-5p
